microRNA set: nuclear origin of replication recognition complex (GO:0005664)
Species: Homo sapiens
Database: miEAA, GO Annotations indirect mature

microRNAs (269):
hsa-miR-4529-3p hsa-miR-3613-3p hsa-miR-302f hsa-miR-6822-3p hsa-miR-1225-5p hsa-miR-6760-5p hsa-miR-4530 hsa-miR-6134 hsa-miR-4666b hsa-miR-376c-3p hsa-miR-7162-3p hsa-miR-4657 hsa-miR-181a-2-3p hsa-miR-376c-5p hsa-miR-4421 hsa-miR-3130-5p hsa-miR-34b-5p hsa-miR-6805-3p hsa-miR-762 hsa-miR-5691 hsa-miR-124-3p hsa-miR-3194-3p hsa-miR-6780b-5p hsa-miR-939-3p hsa-miR-193b-3p
hsa-miR-7849-3p hsa-miR-320a-3p hsa-miR-3977 hsa-miR-8056 hsa-miR-3691-5p hsa-miR-1269a hsa-miR-6729-5p hsa-miR-4802-5p hsa-miR-513b-5p hsa-miR-5092 hsa-miR-6783-5p hsa-miR-4446-3p hsa-miR-631 hsa-miR-5580-5p hsa-miR-6791-3p hsa-miR-6836-3p hsa-miR-339-5p hsa-miR-107 hsa-miR-4695-3p hsa-miR-186-5p hsa-miR-3135b hsa-miR-4311 hsa-miR-5703 hsa-miR-4430 hsa-miR-3180
hsa-miR-3672 hsa-miR-532-3p hsa-miR-3936 hsa-miR-5589-5p hsa-miR-6841-5p hsa-miR-6499-3p hsa-miR-548ad-3p hsa-miR-1182 hsa-miR-3196 hsa-miR-6720-5p hsa-miR-575 hsa-miR-6797-5p hsa-miR-4768-3p hsa-miR-4482-5p hsa-miR-503-5p hsa-miR-4521 hsa-miR-6721-5p hsa-miR-122-5p hsa-miR-511-5p hsa-miR-451b hsa-miR-3123 hsa-miR-628-3p hsa-miR-6838-5p hsa-miR-1287-3p hsa-miR-616-5p
hsa-miR-497-5p hsa-miR-4468 hsa-miR-6515-5p hsa-miR-3683 hsa-miR-424-5p hsa-miR-7703 hsa-miR-7515 hsa-miR-4741 hsa-miR-6509-3p hsa-miR-4685-5p hsa-miR-4252 hsa-miR-6837-5p hsa-miR-651-3p hsa-miR-3190-5p hsa-miR-5001-5p hsa-miR-192-5p hsa-miR-3692-3p hsa-miR-6778-3p hsa-miR-548s hsa-miR-1269b hsa-miR-26a-5p hsa-miR-590-5p hsa-miR-3689d hsa-miR-4787-3p hsa-miR-6762-3p
hsa-miR-5699-3p hsa-miR-3138 hsa-miR-6501-3p hsa-miR-6858-3p hsa-miR-6838-3p hsa-miR-130a-3p hsa-miR-1587 hsa-miR-6829-5p hsa-miR-6728-3p hsa-miR-4423-3p hsa-miR-3195 hsa-miR-5787 hsa-miR-4649-5p hsa-miR-3666 hsa-miR-4465 hsa-miR-103a-3p hsa-miR-8085 hsa-miR-4505 hsa-miR-1307-3p hsa-miR-6778-5p hsa-miR-215-5p hsa-miR-4764-5p hsa-miR-503-3p hsa-miR-4793-3p hsa-miR-373-5p
hsa-miR-8058 hsa-miR-6864-3p hsa-miR-769-5p hsa-miR-1297 hsa-miR-4516 hsa-miR-145-5p hsa-miR-4275 hsa-miR-5195-3p hsa-miR-371b-5p hsa-miR-5088-5p hsa-miR-301a-3p hsa-miR-3692-5p hsa-miR-6808-5p hsa-miR-4456 hsa-miR-486-3p hsa-miR-3650 hsa-miR-4752 hsa-miR-4722-5p hsa-miR-765 hsa-miR-3620-5p hsa-miR-646 hsa-miR-484 hsa-miR-766-3p hsa-miR-4721 hsa-miR-3667-5p
hsa-miR-372-5p hsa-miR-4498 hsa-miR-4746-3p hsa-miR-940 hsa-miR-6512-3p hsa-miR-26b-5p hsa-miR-100-5p hsa-miR-15b-5p hsa-miR-4711-3p hsa-miR-4268 hsa-miR-6890-3p hsa-miR-1233-5p hsa-miR-10a-5p hsa-miR-6741-3p hsa-miR-2392 hsa-miR-877-5p hsa-miR-4696 hsa-miR-194-3p hsa-miR-3121-5p hsa-miR-6770-5p hsa-miR-6815-3p hsa-miR-130b-3p hsa-miR-4289 hsa-miR-1910-5p hsa-miR-4506
hsa-miR-4676-5p hsa-miR-6787-3p hsa-miR-662 hsa-miR-1912-3p hsa-miR-4675 hsa-miR-6816-5p hsa-miR-4772-3p hsa-miR-99a-5p hsa-miR-5001-3p hsa-miR-3661 hsa-miR-4747-5p hsa-miR-2682-5p hsa-miR-657 hsa-miR-5009-5p hsa-miR-1229-5p hsa-miR-4295 hsa-miR-6771-3p hsa-miR-1273c hsa-miR-15a-5p hsa-miR-4271 hsa-miR-106a-3p hsa-miR-454-3p hsa-miR-6849-3p hsa-miR-1251-5p hsa-miR-4638-5p
hsa-miR-661 hsa-miR-6505-3p hsa-miR-3665 hsa-miR-3926 hsa-miR-4786-5p hsa-miR-449c-5p hsa-miR-4434 hsa-miR-338-3p hsa-miR-10b-5p hsa-miR-3944-5p hsa-miR-4486 hsa-miR-564 hsa-miR-4736 hsa-miR-6805-5p hsa-miR-1252-5p hsa-miR-3911 hsa-miR-195-5p hsa-miR-1304-3p hsa-miR-6830-3p hsa-miR-6893-5p hsa-miR-3180-3p hsa-miR-8082 hsa-miR-4524b-5p hsa-miR-301b-3p hsa-miR-16-5p
hsa-miR-4725-5p hsa-miR-7854-3p hsa-miR-5187-5p hsa-miR-1910-3p hsa-miR-619-3p hsa-miR-4436b-5p hsa-miR-4725-3p hsa-miR-504-3p hsa-miR-4666a-5p hsa-miR-330-3p hsa-miR-4534 hsa-miR-6842-3p hsa-miR-6728-5p hsa-miR-6829-3p hsa-miR-4284 hsa-miR-505-3p hsa-miR-4733-3p hsa-miR-1249-5p hsa-miR-508-5p hsa-miR-193a-5p hsa-miR-4524a-5p hsa-let-7b-5p hsa-miR-21-5p hsa-miR-371a-5p hsa-miR-5589-3p
hsa-miR-4492 hsa-miR-376b-5p hsa-miR-4540 hsa-miR-3202 hsa-miR-3652 hsa-miR-1-3p hsa-miR-92a-3p hsa-miR-889-5p hsa-miR-3163 hsa-miR-4491 hsa-miR-5196-5p hsa-miR-1295b-5p hsa-miR-92b-3p hsa-miR-6731-5p hsa-miR-143-5p hsa-miR-4656 hsa-miR-4800-5p hsa-miR-5586-5p hsa-miR-6511a-5p
